isoleucyl-tRNA aminoacylation
Candida albicans SC5314, Gene Ontology annotations

The process of coupling isoleucine to isoleucyl-tRNA, catalyzed by isoleucyl-tRNA synthetase. The isoleucyl-tRNA synthetase is a class-I synthetase. The activated amino acid is transferred to the 2'-OH group of a isoleucine-accetping tRNA. The 2'-O-aminoacyl-tRNA will ultimately migrate to the 3' position via transesterification.

Identifier: GO:0006428
Parent terms: is a tRNA aminoacylation for protein translation
Aspect: biological process
Evidence codes: IBA biological aspect of ancestor; IEA electronic annotation

Genes annotated directly (2):
- CAALFM_CR03400WA (isoleucine--tRNA ligase): acts upstream of or within, IEA | involved in, IBA
- ILS1 (isoleucine--tRNA ligase): involved in, IBA
